# CODAS syndrome

Organism: Homo sapiens
Source: Alliance of Genome Resources disease annotations
Evidence codes: IAGP association of genotype and phenotype; IEA electronic annotation

A syndrome characterized by developmental delay, and cerebral, ocular, dental, auricular, and skeletal anomalies that has material basis in homozygous or compound heterozygous mutation in LONP1 on 19p13.3.

Associated genes (1):
- LONP1 (lon peptidase 1, mitochondrial): implicated via orthology, IEA based on Lon (Dme) | implicated, IAGP

Identifier: DOID:0111274
Synonyms: cerebral, ocular, dental, auricular, and skeletal anomalies syndrome; cerebral, ocular, dental, auricular, and skeletal syndrome; cerebral, ocular, dental, auricular, skeletal anomalies syndrome; cerebro-oculo-dento-auriculo-skeletal syndrome; LONP1-RELATED CONDITION
Parent terms: is a autosomal recessive disease; is a syndrome; is a osteochondrodysplasia; is a Congenital Hip Dislocation; is a Growth Disorders; is a Eye Abnormalities; is a Craniofacial Abnormalities; is a Tooth Abnormalities
